Organism: Homo sapiens
Source: CellMarker 2.0
Tissue: Pancreas
Condition: normal

Marker genes (1):
- GHRL (ghrelin and obestatin prepropeptide): experiment (PMID 33741532)

Cell type: Immature endocrine cell, Pancreas
Papers: TCF7 is not essential for glucose homeostasis in mice. Molecular metabolism 2021 (PMID 33741532)
